Stem cell, Blood vessel, Brain Cancer
Homo sapiens, CellMarker 2.0

Cell Ontology: CL:0000034
Papers: [Correlative study of distribution of brain tumor stem cell with micro-vascular system]. Zhonghua yi xue za zhi 2010 (PMID 20368050)
Tissue: Blood vessel
Condition: Brain Cancer

Marker genes (2):
- Nestin: experiment (PMID 20368050)
- PROM1 (prominin 1): reported as CD133; experiment (PMID 20368050)
